protein urmylation
Macaca mulatta, Gene Ontology annotations

Covalent attachment of the ubiquitin-like protein URM1 to another protein.

Identifier: GO:0032447
Parent terms: is a protein modification by small protein conjugation
Aspect: biological process
Evidence codes: IBA biological aspect of ancestor; IEA electronic annotation

Genes annotated directly (4):
- CTU1 (cytosolic thiouridylase subunit 1): involved in, IEA
- MOCS3 (molybdenum cofactor synthesis 3): involved in, IBA
- URM1 (ubiquitin related modifier 1): involved in, IEA; IBA
- CTU2 (cytosolic thiouridylase subunit 2): involved in, IEA
